# PD213219

Organism: Homo sapiens
Source: Probes & Drugs

Targets (14):
- HTR2A (5-hydroxytryptamine receptor 2A): biochemical pActivity 6.29
- HTR1D (5-hydroxytryptamine receptor 1D): biochemical pActivity 6.29
- HTR6 (5-hydroxytryptamine receptor 6): biochemical pActivity 6.29
- HTR7 (5-hydroxytryptamine receptor 7): biochemical pActivity 6.29
- HTR2B (5-hydroxytryptamine receptor 2B): biochemical pActivity 6.29
- HTR1F (5-hydroxytryptamine receptor 1F): biochemical pActivity 6.29
- HTR3A (5-hydroxytryptamine receptor 3A): biochemical pActivity 6.29
- HTR1B (5-hydroxytryptamine receptor 1B): biochemical pActivity 6.29
- HTR5A (5-hydroxytryptamine receptor 5A): biochemical pActivity 6.29
- HTR2C (5-hydroxytryptamine receptor 2C): biochemical pActivity 6.29
- HTR5BP (5-hydroxytryptamine receptor 5B, pseudogene): biochemical pActivity 6.29
- HTR1A (5-hydroxytryptamine receptor 1A): biochemical pActivity 6.29
- HTR3B (5-hydroxytryptamine receptor 3B): biochemical pActivity 6.29
- HTR4 (5-hydroxytryptamine receptor 4): biochemical pActivity 6.29
